microRNA set: GGGCUGA
Species: Homo sapiens
Database: miEAA, miRBase Seed family mature

microRNAs (1):
hsa-miR-4656
